# post-embryonic cardiac muscle cell growth involved in heart morphogenesis (GO:0003247)

Organism: Mus musculus
Source: miEAA, GO Annotations indirect mature

microRNAs (2):
- mmu-miR-1192
- mmu-miR-495-3p
